Organism: Homo sapiens
Source: Harmonizome dataset MotifMap Predicted Transcription Factor Targets
Set type: transcription factor
Association: target gene-transcription factor associations predicted using known transcription factor binding site motifs
Measurement: association by computational motif search

Genes (7):
AQP7, EBF2, MAGI2-AS3, MBNL1, MIR5047, PCNX1, PIAS3

Gene set: TFE
